GO term: dorsal aorta development
Species: Rattus norvegicus
Database: Gene Ontology annotations
Description: The progression of the dorsal aorta over time, from its initial formation to the mature structure. The dorsal aorta is a blood vessel in a single-pass circulatory system that carries oxygenated blood from the gills to the rest of the body. In a single-pass circulatory system blood passes once through the heart to supply the body once.
Identifier: GO:0035907
Parent terms: is a aorta development
Child terms with annotated genes: dorsal aorta morphogenesis (8)
Aspect: biological process
Evidence codes: ISO sequence orthology

Genes annotated directly (2):
- Ngfr (nerve growth factor receptor): involved in, ISO
- Nkx3-1 (NK3 homeobox 1): involved in, ISO

Further genes annotated to more specific terms (8):
Acvrl1, Bmpr1a, Dll4, Eng, Hey1, Hey2, Rbpj, Srf
